# peptidyl-proline 4-dioxygenase activity (GO:0031545)

Organism: Homo sapiens
Source: miEAA, GO Annotations indirect mature

microRNAs (75):
hsa-miR-122-5p, hsa-miR-6853-3p, hsa-miR-519d-3p, hsa-miR-106b-5p, hsa-miR-548ah-5p, hsa-miR-4295, hsa-miR-6836-3p, hsa-miR-130a-3p, hsa-miR-526b-3p, hsa-miR-4529-5p, hsa-miR-21-5p, hsa-miR-4796-3p, hsa-miR-224-3p, hsa-miR-6829-3p, hsa-miR-519b-3p, hsa-miR-3646, hsa-miR-4791, hsa-miR-3118, hsa-miR-134-5p, hsa-miR-6749-3p, hsa-miR-6778-3p, hsa-miR-23a-3p, hsa-miR-548n, hsa-miR-98-5p, hsa-miR-519c-3p,
hsa-miR-301a-3p, hsa-miR-5590-3p, hsa-miR-92a-3p, hsa-miR-3938, hsa-miR-548at-5p, hsa-miR-301b-3p, hsa-miR-18a-3p, hsa-miR-142-5p, hsa-miR-3187-3p, hsa-miR-106a-5p, hsa-miR-6803-3p, hsa-miR-335-5p, hsa-miR-3609, hsa-miR-16-5p, hsa-miR-6791-3p, hsa-miR-130b-3p, hsa-miR-3129-3p, hsa-miR-519a-3p, hsa-miR-4762-5p, hsa-miR-205-5p, hsa-miR-4676-3p, hsa-miR-548t-5p, hsa-miR-203a-3p, hsa-miR-943, hsa-miR-454-3p,
hsa-miR-20b-5p, hsa-miR-3201, hsa-miR-1298-5p, hsa-miR-5692a, hsa-miR-136-5p, hsa-miR-17-5p, hsa-miR-4790-3p, hsa-miR-642a-5p, hsa-miR-873-5p, hsa-miR-3666, hsa-miR-5193, hsa-miR-7977, hsa-miR-93-5p, hsa-miR-522-3p, hsa-miR-4694-3p, hsa-miR-4267, hsa-miR-4655-3p, hsa-miR-20a-5p, hsa-miR-892c-3p, hsa-miR-452-5p, hsa-miR-296-3p, hsa-miR-5583-5p, hsa-let-7i-5p, hsa-miR-19b-3p, hsa-miR-548az-5p
